# ELF1 human

Organism: Homo sapiens
Source: Enrichr library TRRUST Transcription Factors 2019
Set type: curated targets of a transcription factor
Resource: https://www.grnpedia.org/trrust/

Genes (9):
- FCER1A (Fc epsilon receptor Ia)
- MEIS1 (Meis homeobox 1)
- TLR9 (toll like receptor 9)
- ERBB2 (erb-b2 receptor tyrosine kinase 2)
- BRCA2 (BRCA2 DNA repair associated)
- FLI1 (Fli-1 proto-oncogene, ETS transcription factor)
- TEK (TEK receptor tyrosine kinase)
- CYBB (cytochrome b-245 beta chain)
- CD68 (CD68 molecule)
